# decreased a wave amplitude

Organism: Mus musculus (genes given as human orthologs)
Source: Harmonizome dataset MPO Gene-Phenotype Associations
Set type: phenotype
Association: gene-phenotype associations from phenotyping studies of knockout mice
Measurement: association by various assays depending on phenotype

reduction in the size (height or maximum displacement) of the a wave as measured in the electroretinogram (Mammalian Phenotype Ontology, MP_0012143)

Genes (8):
ADRB2 CFH KL MT-ND6 PROM1 RHO RP1 TYR

Link: http://www.informatics.jax.org/searches/Phat.cgi?id=MP:0012143
